Disease: autosomal recessive thrombophilia due to protein C deficiency
Species: Rattus norvegicus
Database: Alliance of Genome Resources disease annotations
Description: A protein C deficiency characterized by typically early onset of venous thrombosis although in some cases it may have a milder, later onset that has material basis in homozygous or compound heterozygous mutation in the PROC gene on chromosome 2q14.3.
Identifier: DOID:0111904
Synonyms: hereditary thrombophilia due to protein C deficiency, autosomal recessive; PROC deficiency, autosomal recessive; protein C deficiency, autosomal recessive; THPH4
Parent terms: is a autosomal recessive disease; is a Congenital Thrombotic Disease, due to Protein C Deficiency
Evidence codes: IEA electronic annotation

Associated genes (1):
- Proc (protein C, inactivator of coagulation factors Va and VIIIa): implicated via orthology, IEA based on PROC (Hsa)
